# ileum villus

Organism: Mus musculus
Source: Alliance of Genome Resources curated wild-type expression
Aspect: anatomical structure

Genes expressed here (6):
- Cdh1 (cadherin 1): (TS28, immunohistochemistry) PMID:7493641
- Cdh4 (cadherin 4): (TS28, immunohistochemistry) PMID:7493641
- Cdx1 (caudal type homeobox 1): (TS28, immunohistochemistry) PMID:11040183; (TS27, immunohistochemistry) PMID:11040183
- Cdx2 (caudal type homeobox 2): (TS28, RNA in situ) PMID:11040183
- Dip2a (disco interacting protein 2 homolog A): (TS28, knock-in reporter) PMID:26605542
- Fgf15 (fibroblast growth factor 15): (TS28, knock-in reporter) PMID:33883213

Identifier: EMAPA:38018
Parent terms: is a intestinal villus; part of ileum
